Organism: Mus musculus
Source: miEAA, miRTarBase mature

microRNAs (6):
mmu-miR-1306-5p, mmu-miR-214-3p, mmu-miR-29a-3p, mmu-miR-29b-3p, mmu-miR-29c-3p, mmu-miR-761

microRNA set: 4921536K21Rik
